GO term: regulation of relaxation of muscle
Species: Mus musculus
Database: Gene Ontology annotations
Description: Any process that modulates the frequency, rate or extent of relaxation of muscle.
Identifier: GO:1901077
Parent terms: is a regulation of muscle system process
Regulates: regulates relaxation of muscle
Child terms with annotated genes: negative regulation of relaxation of muscle (7); positive regulation of relaxation of muscle (5); regulation of relaxation of smooth muscle (5); regulation of relaxation of cardiac muscle (8)
Aspect: biological process
Evidence codes: IEA electronic annotation; IMP mutant phenotype; ISO sequence orthology

Genes annotated directly (3):
- Pln (phospholamban): acts upstream of or within, IMP (regulates relaxation of muscle) PMID:10024311
- Sln (sarcolipin): involved in, IMP PMID:21697544
- Sri (sorcin): involved in, IEA; ISO

Further genes annotated to more specific terms (16):
- Abcc8 (ATP-binding cassette, sub-family C member 8)
- Actn3 (actinin alpha 3)
- Akap6 (A kinase anchor protein 6)
- Camk2d (calcium/calmodulin-dependent protein kinase II, delta)
- Camk2g (calcium/calmodulin-dependent protein kinase II gamma)
- Cartpt (CART prepropeptide)
- Chga (chromogranin A)
- Grk2 (G protein-coupled receptor kinase 2)
- Hrc (histidine rich calcium binding protein)
- Neurog1 (neurogenin 1)
- Npr3 (natriuretic peptide receptor 3)
- Pawr (pro-apoptotic WT1 regulator)
- Pde4b (phosphodiesterase 4B, cAMP specific)
- Pde4d (phosphodiesterase 4D, cAMP specific)
- Tifab (TRAF-interacting protein with forkhead-associated domain, family member B)
- Ttn (titin)
